Organism: Danio rerio
Source: Gene Ontology annotations
Aspect: biological process
Evidence codes: IBA biological aspect of ancestor; IEA electronic annotation

Genes annotated directly (3):
- cog1 (component of oligomeric golgi complex 1): involved in, IEA
- cog5 (component of oligomeric golgi complex 5): involved in, IEA; IBA
- cog6 (component of oligomeric golgi complex 6): involved in, IEA

Genes annotated directly: involved in, IBA (5):
copb1, nsfa, rab41, vti1a, ykt6

Further genes annotated to more specific terms (5):
- cog3 (component of oligomeric golgi complex 3)
- cog4 (component of oligomeric golgi complex 4)
- dop1b (DOP1 leucine zipper like protein B)
- golga5 (golgin A5)
- gosr1 (golgi SNAP receptor complex member 1)

GO term: intra-Golgi vesicle-mediated transport
The directed movement of substances within the Golgi, mediated by small transport vesicles. These either fuse with the cis-Golgi or with each other to form the membrane stacks known as the cis-Golgi reticulum (network).
Identifier: GO:0006891
Synonyms: intra-Golgi transport
Parent terms: is a Golgi vesicle transport
Child terms with annotated genes: retrograde transport, vesicle recycling within Golgi (5); inter-Golgi cisterna vesicle-mediated transport (1)
